# protein localization to cell-cell junction

Organism: Homo sapiens
Source: Harmonizome dataset GO Biological Process Annotations 2025
Set type: biological process
Association: gene-biological process associations from curated gene annotations
Measurement: association by literature curation

Genes (17):
ACTG1, ARHGEF18, CDH5, CGNL1, DSPP, F11R, HEPACAM, ILDR1, JAK1, LSR, MPP7, PKN2, POTEF, SCRIB, TJP1, TJP2, TJP3

Link: http://amigo.geneontology.org/amigo/term/GO:0150105
